# cutis laxa

Organism: Homo sapiens
Source: Rat Genome Database disease ontology annotations
Evidence codes: EXP inferred from experiment; IAGP association of genotype and phenotype; IDA direct assay; ISS sequence or structural similarity

A skin disease characterized by loose, hanging, wrinkled skin lacking in elasticity.

Genes annotated directly (30):
- ATP7A (ATPase copper transporting alpha): susceptibility, IAGP PMID:10739752
- TLK2 (tousled like kinase 2): IAGP from ClinVar PMID:28492532
- FBLN5 (fibulin 5): IAGP from ClinVar; IAGP PMID:12189163; IAGP from ClinVar PMID:16374472; 5 more
- WDR44 (WD repeat domain 44): IAGP from ClinVar PMID:25741868
- SLC39A13 (solute carrier family 39 member 13): IAGP from ClinVar PMID:25741868
- GGCX (gamma-glutamyl carboxylase): IAGP from ClinVar PMID:25741868
- ATM (ATM serine/threonine kinase): IAGP from ClinVar PMID:17344846
- ABCC6 (ATP binding cassette subfamily C member 6): IAGP from ClinVar PMID:10811882
- MITF (melanocyte inducing transcription factor): IAGP from ClinVar PMID:25741868
- CHRNB2 (cholinergic receptor nicotinic beta 2 subunit): IAGP from ClinVar PMID:26467025
- PYCR1 (pyrroline-5-carboxylate reductase 1): EXP from CTD PMID:19648921; IAGP from ClinVar; IAGP from ClinVar PMID:16233902; 5 more
- FBN1 (fibrillin 1): IAGP from ClinVar PMID:21594993; IAGP from ClinVar PMID:25741868
- MYH11 (myosin heavy chain 11): IAGP from ClinVar PMID:25741868
- MVK (mevalonate kinase): IAGP from ClinVar PMID:10369261
- SCN4A (sodium voltage-gated channel alpha subunit 4): IAGP from ClinVar PMID:1310898
- ADAMTS2 (ADAM metallopeptidase with thrombospondin type 1 motif 2): IAGP from ClinVar PMID:28492532
- LTBP1 (latent transforming growth factor beta binding protein 1): IAGP from ClinVar PMID:25741868
- ATRX (ATRX chromatin remodeler): IAGP from ClinVar PMID:10995512
- COL5A1 (collagen type V alpha 1 chain): IAGP from ClinVar PMID:22696272; IAGP from ClinVar PMID:25741868
- GORAB (golgin, RAB6 interacting): IAGP from ClinVar PMID:18997784
- FOXRED1 (FAD dependent oxidoreductase domain containing 1): IAGP from ClinVar PMID:22200994
- ELN (elastin): EXP from CTD PMID:12189163; IAGP PMID:15381555; IAGP PMID:15955094; 3 more
- LTBP4 (latent transforming growth factor beta binding protein 4): IAGP from ClinVar; IAGP from ClinVar PMID:25741868; ISS from MouseDO
- COL5A2 (collagen type V alpha 2 chain): IAGP from ClinVar PMID:25741868
- FAT4 (FAT atypical cadherin 4): IAGP from ClinVar PMID:25741868
- ETFDH (electron transfer flavoprotein dehydrogenase): IAGP from ClinVar PMID:16510302
- SLC6A1 (solute carrier family 6 member 1): IAGP from ClinVar PMID:28492532
- PHIP (PHIP subunit of CUL4-Ring ligase complex): IAGP from ClinVar PMID:25741868
- BRCA2 (BRCA2 DNA repair associated): IAGP from ClinVar PMID:25741868
- EFEMP2 (EGF-like fibulin extracellular matrix protein 2): IAGP from ClinVar PMID:25741868; ISS from MouseDO

Genes annotated directly: IAGP from ClinVar (8):
HNRNPU, ZNF865, ASH1L, DDX3X, NSD1, ALOXE3, ATP6V0A2, MT-ND4

Further genes annotated to more specific terms (8):
- TUBB (tubulin beta class I)
- ALDH18A1 (aldehyde dehydrogenase 18 family member A1)
- MAPRE2 (microtubule associated protein RP/EB family member 2)
- ATP6V1A (ATPase H+ transporting V1 subunit A)
- ATP6V1E1 (ATPase H+ transporting V1 subunit E1)
- GBE1 (1,4-alpha-glucan branching enzyme 1)
- EFEMP1 (EGF-like fibulin extracellular matrix protein 1)
- RIN2 (Ras and Rab interactor 2)

Identifier: DOID:3144
Synonyms: dermatolysis; dermatomegaly; loose skin
Parent terms: is a connective tissue disease; is a Genetic Skin Diseases
Child terms with annotated genes: autosomal dominant cutis laxa (3); occipital horn syndrome (1); wrinkly skin syndrome (1); multiple benign circumferential skin creases on limbs (2); Macrocephaly, Alopecia, Cutis Laxa, and Scoliosis (1); Autosomal Recessive Cutis Laxa (11)
